# PD132103

Organism: Homo sapiens
Source: Probes & Drugs

Targets (5):
- ALOX15 (arachidonate 15-lipoxygenase): biochemical pActivity 4.8
- CYP1A2 (cytochrome P450 family 1 subfamily A member 2): biochemical pActivity 4.8
- CYP3A4 (cytochrome P450 family 3 subfamily A member 4): biochemical pActivity 4.4
- ALDH1A1 (aldehyde dehydrogenase 1 family member A1): biochemical pActivity 5.0
- HSD17B10 (hydroxysteroid 17-beta dehydrogenase 10): biochemical pActivity 4.4
